GO term: maintenance of meiotic sister chromatid cohesion
Species: Arabidopsis thaliana
Database: Gene Ontology annotations
Description: The process in which the association between sister chromatids of a replicated chromosome is maintained as chromosomes condense, attach to the spindle in a bipolar orientation, and congress to the metaphase plate during a meiotic cell cycle.
Identifier: GO:0034090
Parent terms: is a maintenance of sister chromatid cohesion; part of meiotic sister chromatid cohesion
Aspect: biological process
Evidence codes: IBA biological aspect of ancestor; IEA electronic annotation; IGI genetic interaction; IMP mutant phenotype

Genes annotated directly (4):
- AT3G10440 (Shugoshin C terminus): acts upstream of or within, IGI with AT5G04320 PMID:24506176 | involved in, IEA; IBA
- AT3G44960 (shugoshin): involved in, IEA; IBA
- AT5G04320 (Shugoshin C terminus): acts upstream of or within, IGI with AT3G10440 PMID:24506176 | involved in, IEA; IBA
- AT5G12360 (uncharacterized protein): acts upstream of or within, IMP PMID:24506176 | involved in, IBA
